Gene list: T cell chemotaxis
Species: Homo sapiens
Database: Harmonizome dataset GO Biological Process Annotations 2023
Description: The directed movement of a T cell in response to an external stimulus. A T cell is a type of lymphocyte whose defining characteristic is the expression of a T cell receptor complex. (Gene Ontology, GO_0010818)
Link: http://amigo.geneontology.org/amigo/term/GO_0010818
Set type: biological process
Association: gene-biological process associations from curated gene annotations
Measurement: association by literature curation

Genes (11):
- CXCL16 (C-X-C motif chemokine ligand 16)
- PIK3CG (phosphatidylinositol-4,5-bisphosphate 3-kinase catalytic subunit gamma)
- CCL26 (C-C motif chemokine ligand 26)
- CCR2 (C-C motif chemokine receptor 2)
- SLC12A2 (solute carrier family 12 member 2)
- PIK3CD (phosphatidylinositol-4,5-bisphosphate 3-kinase catalytic subunit delta)
- CXCL11 (C-X-C motif chemokine ligand 11)
- CXCL10 (C-X-C motif chemokine ligand 10)
- GPR183 (G protein-coupled receptor 183)
- CCL3 (C-C motif chemokine ligand 3)
- DEFA1 (defensin alpha 1)
